microRNA set: GSTO1
Species: Homo sapiens
Database: miEAA, miRTarBase mature

microRNAs (22):
hsa-miR-4665-5p hsa-miR-4260 hsa-miR-6835-5p hsa-miR-30a-3p hsa-miR-6842-5p hsa-miR-6752-5p hsa-miR-30e-3p hsa-miR-197-3p hsa-miR-7110-5p hsa-miR-1-3p hsa-miR-4310 hsa-miR-5572 hsa-miR-7109-5p hsa-miR-450a-2-3p hsa-miR-6751-5p hsa-miR-7157-5p hsa-miR-1275 hsa-miR-30d-3p hsa-miR-6803-5p hsa-miR-6503-3p hsa-miR-4291 hsa-miR-193b-5p
